microRNA set: presynaptic active zone
Species: Mus musculus
Database: miEAA, miRPathDB GO Cellular component mature

microRNAs (1):
- mmu-miR-3964
